positive regulation of substrate adhesion-dependent cell spreading
Macaca mulatta, Gene Ontology annotations

Any process that activates or increases the frequency, rate or extent of substrate adhesion-dependent cell spreading.

Identifier: GO:1900026
Synonyms: positive regulation of cell spreading during cell substrate adhesion; positive regulation of substrate adhesion dependent cell spreading; up regulation of cell spreading during cell substrate adhesion; up regulation of substrate adhesion dependent cell spreading
Parent terms: is a positive regulation of cell-substrate adhesion; is a regulation of substrate adhesion-dependent cell spreading
Regulates: positively regulates substrate adhesion-dependent cell spreading
Aspect: biological process
Evidence codes: IBA biological aspect of ancestor; IEA electronic annotation

Genes annotated directly (1):
- TRIOBP (TRIO and F-actin binding protein): involved in, IBA

Genes annotated directly: involved in, IEA (27):
APOA1, OLFM4, CIB1, FLNA, FERMT2, NEDD9, CRKL, GSK3B, UNC13D, CARMIL1, DOCK5, CDC42, NRP1, CALR, RAC3, RREB1, AIFM3, C1QBP, ABL1, CRK, ILK, MYADM, CASS4, TESK1, MDK,
MYOC, P4HB
